Organism: Homo sapiens
Source: Enrichr library ARCHS4 IDG Coexp
Set type: genes whose expression correlates most with the named gene across public RNA-seq samples
Resource: http://amp.pharm.mssm.edu/archs4

Genes (299):
ABCB9, AC073065.3, AC110926.4, AC111200.2, AC156455.2, ACBD7, ACTG1P9, ADAMTS4, ADAMTSL3, ADGRD2, ADRA1A, AL354828.2, AMN1, ANKRD12, ANKRD45, ANKRD46, ANKS1B, AP005901.1, AP1M1, AP3B2, AP4S1, BCAS4, BEX1, BEX4, BPIFC,
C18orf32, C2orf80, C2orf81, C2orf92, C4orf36, CA5A, CACNG8, CCDC122, CCDC30, CCNB3P1, CD200, CDH8, CDKL5, CEACAM22P, CELF4, CELF5, CENPL, CENPS-CORT, CFAP92, CFAP97D1, CHODL, CHRNA7, CHST12, CMB9-22P13.1, CNKSR3,
CNR2, CRPPA, CRX, CSMD2, CSRNP3, CTB-134H23.3, CTD-2521M24.4, DCLK1, DDX25, DISP2, DLG2, DOCK8-AS1, DPP6, DPYSL5, DRAXIN, DYNC1I1, E2F3P2, EFCAB11, EFCAB12, EPHX4, F2RL3, FAM221A, FAXC, FBXL18, FEZ1,
FLJ42102, FRRS1L, FTO, FZD3, GABRA2, GABRA3, GEMIN6, GNG4, GPAA1P2, GRAMD4P3, GRM7, GTF2IRD2, GYG2P1, HAP1, HCAR1, HERC2P5, HERC2P8, HMGB1P39, HNRNPA1P40, HNRNPA1P54, HSPA4L, HYKK, IGHVII-30-43, INA, INGX,
IZUMO2, KB-1980E6.2, KCNC2, KCNG4, KCNV1, KCTD19, KHDRBS2, KIF3A, KIF6, KIR3DX1, KLHL33, KSR2, LASP1NB, LCTL, LETM2, LINC02210, LRMDA, LRRC49, LRRC57, LSAMP, LY6H, LYPD5, LYRM4, MAP2, MAP6,
MAPK10, MAS1, MBD5, MCF2L2, METTL2B, MGAT4C, MINAR2, MOGAT3, MORN3, MORN4, MRPS17P1, MTCO1P25, MTND4P30, MYCBPAP, MYO16, NCAM1, NDN, NDUFV3, NEGR1, NEK5, NGRN, NIFKP4, NOS1, NOVA1, NPFFR1,
NPY, NSG2, NUGGC, NXNL2, NYAP2, OLA1P3, OR7D2, OR7E94P, ORC4, PAAF1, PCDH11Y, PCDH17, PCDHA4, PCDHA9, PCDHB1, PCDHB13, PCDHB9, PCDHGA6, PDE11A, PDE4C, PDZD7, PDZPH1P, PEX26, PGBD4, PGM2L1,
PKD1L2, PLA2G4C, PNMA8A, POLN, PPP1R1C, PRR19, PSPN, PTGES3L, QPCTL, REEP1, RIC3, RILPL1, RIMS2, RNFT2, RP1-34L19.1, RP11-111M22.2, RP11-1348G14.1, RP11-15G8.1, RP11-209M4.1, RP11-231P20.2, RP11-270M14.1, RP11-2I17.1, RP11-307A17.2, RP11-354K4.1, RP11-402L1.12,
RP11-484L7.2, RP11-570L14.1, RP11-586D19.1, RP11-77H9.1, RP5-1000K24.2, RPGRIP1L, RPL21P122, RPS6KA5, RTN1, SAG, SCAI, SCN3A, SCN3B, SEPTIN7P2, SERF1A, SHISA9, SHOX, SLC35E2A, SLC35E3, SLC9A4, SLITRK4, SLITRK5, SNTG1, SPATA6L, SPATA7,
SPINK9, SPIRE2, SRGAP1, SRGAP3, SRRM4, SSTR2, SVOP, SWSAP1, SYT1, SYT5, TAS2R4, TCEANC2, TERB1, TIPE3, TLCD2, TM2D3, TMEM130, TMEM145, TMEM169, TMEM192, TMEM212, TMEM266, TMEM35A, TMPRSS11BNL, TMSB10P2,
TOGARAM2, TPTE2P2, TRIM73, TSGA13, TSLIG3C, TTC3, TUBA1A, UCHL1, USHBP1, VENTX, VN1R108P, VSNL1, WDPCP, WFDC1, XKR4, XKR9, XPNPEP3, YIPF4, YWHAQP5, ZBTB8A, ZBTB8B, ZC3H8, ZDHHC15, ZDHHC24, ZFP82,
ZKSCAN3, ZNF225, ZNF26, ZNF273, ZNF283, ZNF382, ZNF397, ZNF445, ZNF506, ZNF527, ZNF556, ZNF583, ZNF665, ZNF674, ZNF677, ZNF70, ZNF713, ZNF716, ZNF774, ZNF793, ZNF8, ZNF850, ZNF891, ZNF99

Gene set: GABRG3 IDG ionchannel ARCHS4 coexpression
